Flemming body
Rattus norvegicus, Gene Ontology annotations

A cell part that is the central region of the midbody characterized by a gap in alpha-tubulin staining. It is a dense structure of antiparallel microtubules from the central spindle in the middle of the intercellular bridge.

Identifier: GO:0090543
Parent terms: is a cellular anatomical structure; part of midbody
Aspect: cellular component
Evidence codes: IEA electronic annotation; ISO sequence orthology; ISS sequence or structural similarity

Genes annotated directly (3):
- Arf6 (ARF GTPase 6): located in, ISS; IEA; ISO
- Cep55 (centrosomal protein 55): located in, ISS; IEA; ISO
- Pdcd6ip (programmed cell death 6 interacting protein): located in, ISS; IEA; ISO

Genes annotated directly: located in, IEA (10):
Racgap1, Exoc1, Rala, Exoc4, Birc6, Cntrl, Exoc2, Tsg101, Exoc6, Exoc7

Genes annotated directly: located in, ISO (4):
Capg Nup62 Vps4a Vps4b

Genes annotated directly: located in, IEA; ISO (4):
- Ist1 (IST1 factor associated with ESCRT-III)
- Kif23 (kinesin family member 23)
- Chmp4c (charged multivesicular body protein 4C)
- Mical3 (microtubule associated monooxygenase, calponin and LIM domain containing 3)

Shown not to apply (1):
- Ran (RAN, member RAS oncogene family): located in, ISO
